Compound: CID 649849
Species: Homo sapiens
Database: DGIdb

Targets (5):
- MITF (melanocyte inducing transcription factor): DTC
- TP53 (tumor protein p53): DTC
- RAB9A (RAB9A, member RAS oncogene family): DTC
- GLP1R (glucagon like peptide 1 receptor): DTC
- ATAD5 (ATPase family AAA domain containing 5): DTC
